PARK7
Homo sapiens, miEAA, miRTarBase mature

microRNAs (12):
hsa-miR-135b-3p hsa-miR-203a-3p hsa-miR-222-3p hsa-miR-26b-5p hsa-miR-3674 hsa-miR-3929 hsa-miR-4438 hsa-miR-4478 hsa-miR-5680 hsa-miR-6806-5p hsa-miR-92a-3p hsa-miR-92b-3p
